DisGeNET Gene-Disease Associations
Organism: Homo sapiens
Source: Harmonizome
Gene-disease associations sourced from curated repositories, GWAS catalogues, animal models and the scientific literature

FLT1, VEGFA (Carcinomatous Ascites)
TP53 (Squamous Cell Carcinoma, Microinvasive)
KRT13, KRT4 (White Sponge Nevus)
MEF2C (5Q14.3 Microdeletion Syndrome)
PLXNA2 (Dissection Of Coronary Artery)
BTNL2, CCL2, CCR5, IL7R (Lung Disease Granulomatous)
LYST (Attenuated Chédiak-Higashi Syndrome)
NF2 (Trigeminal Schwannoma)
ACTB, ACTG2 (Visceral Myopathy, Familial)
PRL, PRLR, TRH (Galactorrhea Not Associated With Childbirth)
GDF5 (Cuboidal Metacarpal; Severely shortened metacarpal with a cuboidal appearance. (Human Phenotype Ontology, HP_0006011))
BGN (Anterior Wedging Of T11)
PMP22, PXMP2 (Median Neuropathy)
THBS1, TIA1, TNFRSF8 (Pityriasis Lichenoides Et Varioliformis Acuta)
GJB2 (Hard Palate Squamous Cell Carcinoma)
FERMT1, GJB2, GLE1, LORICRIN, POMP, SMARCAD1 (Amniotic Bands)
POMC (Pyogenic Sacroiliitis)
CASP8 (Low Grade Dysplastic Nodule)
GSTM3, NAT2, TP53 (Nat2 Polymorphism)
BCOR, CHSY1, CREBBP, EP300, NEK1 (Talon Cusp; Talon cusp is an accessory cusp located near the cingulum (the portion of the lingual or palatal aspect of the tooth that forms a convex protuberance at the cervical third of the anatomic crown). (Human Phenotype Ontology, HP_0011087))
LTA, PSMB7, TNF (Farmer'S Lung; An extrinsic allergic alveolitis which is induced by the inhalation of spores (Aspergillus sp and thermophilic actinomycetes) in dust from moldy hay or straw. It is characterized by sudden onset, fever, cough, expectoration, and breathlessness. (Human Disease Ontology, DOID_14453))
COL1A1, PDGFB (Ring Chromosome 5 Syndrome)
ASAH1, PSAP (Combined Saposin Deficiency)
TP53 (Solitary Keratoacanthoma)
ACVR2B, DNAH1, GDF1, PKD1L1 (Right Aortic Arch (Disorder))
ALPL (Odontohypophosphatasia (Disorder))
GCG, GCGR, HPSE (Glucagon Resistance)
OCA2 (Myopic Traction Maculopathy)
ERCC2, ERCC3, GTF2H5, MPLKIP (Photosensitive Trichothiodystrophy; OMIM mapping confirmed by DO. [SN]. (Human Disease Ontology, DOID_2960))
EPOR (Primary Erythrocytosis)
